Gene list: hsa-miR-590-3p
Species: Homo sapiens
Database: Harmonizome dataset TargetScan Predicted Conserved microRNA Targets
Link: http://www.targetscan.org/cgi-bin/targetscan/vert_70/targetscan.cgi?mirg=hsa-miR-590-3p
Set type: microRNA
Association: target gene-microRNA associations predicted using conserved miRNA seed sequences
Measurement: association by computational motif search

Genes (1230):
SEL1L3, LRRC4, BLTP3B, GOLGB1, LRP1, GTF2A1L, KCNT2, DHX16, TM9SF1, FZD3, CGN, LARP1B, SLC19A2, ZNF407, AXIN2, FEM1C, ANKRD40, SPTSSB, DNAAF2, CDK13, LARP4, FOXJ1, UVRAG, ERLIN1, PLP1,
PLAG1, SNAP25, TOB1, BCL7B, CCDC68, ATXN2L, MEGF9, SIX2, RETSAT, PPP1R15B, TM6SF1, MBD1, IRF9, HMCN1, CLDN22, NLN, STON1-GTF2A1L, PPA1, SST, AUH, ZNF146, CCDC179, INSR, CLK4, ARHGEF9,
MSRB3, TET2, MMRN1, EYA1, POLE2, ELL2, SNRNP70, NCK1, UBE2Q1, RRP15, WWC3, LRRIQ1, TNS3, SLC2A13, MKX, ASPH, PEX13, CX3CL1, IDH1, CUL4A, ZMAT3, BBS5, MORF4L2, PLPP6, ESRP2,
WBP11, CNTN3, ANKRA2, HTRA2, IGF1, EGR4, AADAT, RGCC, ZNF143, PHF1, HIPK2, DARS1, ASAP1, SLC24A2, SLC7A8, XYLT1, PRXL2A, NDUFAF5, POLK, KAT2B, NCR2, RNF34, YME1L1, CEP55, MYSM1,
CDK19, MTNAP1, ATP8B2, SHCBP1, DCP1A, UBE2N, CYLD, CC2D2A, PAX2, CASP3, THAP6, PGAM5, NAB2, FGD6, CYB5R4, SIX1, KLF13, ZSWIM6, SNIP1, NHLRC3, KIAA0586, ABCB10, TNPO3, SOAT1, GPM6B,
GK5, SLC7A14, RAB33A, WDR19, LSAMP, CAB39, AFF2, DLX5, NDNF, EWSR1, APAF1, HEG1, SAMTOR, SCAF11, REV3L, MRPL49, TMEM59, TULP4, CARD6, LANCL1, LPL, DCLRE1A, LIMD1, PRPF40A, TDRD6,
PPP4R3A, RIMBP2, CNTNAP2, TMEM245, ECSCR, HMGXB4, ZNF280C, FNTA, OLA1, TOR3A, GZMK, IL1R1, CNOT10, ZNF227, KY, PHAX, SPATA13, MMAB, TAF4B, DCX, FJX1, NRK, AUTS2, FBXO30, NGDN,
NPAS2, IGSF11, PDGFB, ATXN7L3B, PPP4R1, C8orf44-SGK3, ETV1, DNAJA4, SIRAL2, HIPK1, FBXW2, G2E3, NXT2, SGK3, WASF3, USF1, SOX10, DOP1B, ZDBF2, SNX29, LCA5, WASL, SEMA3E, TBC1D7, F5,
BAZ1A, ESCO2, DNAJC13, ADGRA2, KDM7A, PAQR3, SGIP1, TENM1, TMEM123, NKTR, MGARP, CEP20, MARCHF5, EPB41, SPOCK3, SOX8, ZRANB2, BCL10, STYX, NACC2, LYSET, CHIC1, CRKL, KDM2A, TEX12,
NOX4, LAPTM4B, STXBP5L, GLB1, SNN, TWF1, CASC3, RPRD1A, REEP5, EIF3E, PAIP1, DYRK2, B3GNT9, GNG10, DNAJC25-GNG10, DDO, LSM7, BTK, PRICKLE2, HECA, PIGA, ARHGAP5, TRHDE, CD28, GNS,
LRRC19, RICTOR, SH3GLB1, STARD13, DIDO1, KCTD5, SDC3, PRDM2, MPP7, CEP57, SAV1, FBXO5, DICER1, PNISR, RYBP, SEC23B, CXXC1, COQ10A, ZNF503, MAPRE1, MLH3, AKAP5, VSX2, GOT2, DKK1,
DROSHA, WAPL, EFHD2, MBTD1, NIPBL, DSN1, ARNT2, NAV2, TYRO3, AGBL2, HMGB2, WDR26, ZFAND3, BRINP3, KDM6A, RAB12, CDC7, UTP23, CD44, DMC1, ZNF24, TIMM21, PABPC1, ABCC10, PHF20L1,
VPS13B, HVCN1, TMEM108, CSAD, CEP70, ZBED8, ARL6IP5, TRIB2, RNF139, DR1, ETNK1, NQO2, TMEM70, ZNF618, WDR59, CXCL6, MYOM3, SLC30A1, N4BP2, SLC35D1, C2orf69, FOXK1, CC2D2B, UBXN2A, LNPK,
CHP1, DLX1, RIPPLY3, RIMS1, ADNP2, FAM222A, ERICH3, CALML4, AKAP11, IPPK, IFT54, INTS5, RNF130, FAM177A1, RIT2, MTMR9, CYP51A1, ADD1, KDM1A, RAB6B, EFCAB14, WDR17, HDAC2, KANK1, RBM12B,
ALG13, CD109, PDE8A, BTBD10, LYPLA2, CDC73, SLC5A12, CLCC1, RNF167, YOD1, MLLT10, PABPC5, MTMR10, PDIK1L, PKHD1, KAT6A, STK39, TUBGCP5, BIVM-ERCC5, NCOA1, DENND1B, ERCC5, AQP9, ZKSCAN1, DTD2,
UBR7, CASR, RUMY1, PFKFB2, DNAJA2, TSHZ1, MCCC2, TMTC4, SLMAP, RIDA, TVP23C, STXBP5, ARID4A, TRMT1L, ADRB1, MARK1, IP6K3, RAD21, IRF2BP2, VCAM1, AKTIP, SLC8A1, AGBL5, ST8SIA1, CENPQ,
TSNAX, AFF1, MACF1, AFAP1, KATNAL2, DNM1L, MPPED2, KDM4C, IK, PPP1R21, ADCY6, PLA2G12A, ADARB2, SPTBN1, EXOSC7, UFM1, ERCC6L, GPA33, PARD6G, STRADA, OSBPL8, ADAMTS5, SLC25A12, ACP3, EGF,
FOXD4L3, UTY, SLN, ZNF655, AGMO, MAP2, ARHGAP42, EEA1, LLGL1, DNAJC21, LRRFIP1, STRBP, BIVM, SPTSSA, HYCC2, SENP5, EML1, NOL6, CCNB1, BTLA, PLIN2, FGD4, KBTBD11, MIER1, TMEM237,
MTMR7, RPL15, AASDHPPT, IDE, SYT10, NEDD4, KLHDC1, SYNCRIP, EPHA4, SLC17A8, SLC4A4, MATN2, TMX3, SPTLC1, A1CF, HMGA2, NR4A2, AGFG1, BORCS5, CSMD1, AIFM3, KLRD1, EYS, SERP1, RBM12,
TAB2, PTK2B, SMLR1, CPEB2, PLA2G5, OPTN, GRIA4, CTBP2, C5orf22, TBC1D14, C3orf70, TFAM, PAIP2, TENM2, TSHZ3, PDE3B, OTULINL, LSM2, LRRTM3, HTT, CUL3, EIF4B, FAM204A, EXT2, BCOR,
CAMTA1, RABGAP1, MRPS25, ACVR2A, GALNT13, SPIN1, PARD6B, MBTPS2, MSN, RIPOR2, TCF7L1, SYDE2, AKAP3, RTF1, VCPIP1, USP42, CACHD1, ITGA6, RABGEF1, MAP7, TEAD1, ASH1L, CDC42SE2, JMJD1C, GHRH,
ARSB, EP300, RIMOC1, CLSTN1, MINAR1, PLN, CARF, SATB1, TGDS, FOXP2, COL5A1, NDFIP1, POLR1F, TSHR, TCEAL4, PDZK1, SUV39H2, ATP6V1A, PLEKHG4, UBXN4, UFL1, PHACTR2, CYFIP1, AFF4, MRPL15,
DSC3, MAPK6, CLEC4D, AQP4, UBFD1, ZMYND11, IHH, TAFA2, GID4, RCHY1, THAP2, WDR89, RAD23B, ATG2B, EID1, SMC6, PPP2R2A, SPRY2, SEC62, B3GAT1, C14orf119, SLC25A36, AFF3, MAP3K20, TTC16,
CCDC184, TMEM135, CCDC25, ZFPM2, MIDEAS, RAP1A, PTBP2, MSH4, UBR2, CHD2, RNF7, SPNS1, PPP4R3B, SLBP, SNX27, SMARCA2, FANCF, RMND5A, LGSN, STON1, DPH3, FAT3, DCTN6, PLAA, PARN,
WT1, EPC2, TUBE1, TCF20, SCP2, SCN4B, USP7, HACE1, MKRN2, MS4A6A, CDKN1B, LATS1, MACIR, SLC20A2, C1orf52, PKNOX1, MBD2, LZTS2, MSH3, TMEM185B, KCMF1, AHI1, SYAP1, TAF4, INPP5A,
HOMEZ, BPTF, IL17F, SETD7, TXNDC15, TP53INP2, PCGF6, ZNF518A, HCRTR2, YWHAZ, GCLM, DPY19L1, BRIP1, NADK2, CBX7, DACT1, YAF2, TMEM182, ADAMTS19, DHX36, CSNK2A1, METTL23, SENP6, HDHD2, SUSD4,
RAB14, FNBP4, TENT4A, PRKCA, RANBP2, DOK6, TEAD3, SHOX2, DKK2, PRDM10, CYRIA, RAP1GDS1, E2F3, LTBP1, ARVCF, EFNB1, ANKS1B, PABIR1, HDAC8, GNA13, NMD3, GOLT1B, MIPOL1, ANGPTL1, SGMS2,
TFRC, NDUFA5, STMP1, ARHGAP31, FLT3, PAK1IP1, C9, LHX9, SRSF12, PCDH19, IL15, TMED7, ZNRF1, EIF4E3, MSL1, BDNF, PRDM12, UBE2I, UST, ATP11A, TNRC6B, DDX46, PDE12, SANBR, EBF3,
H2AZ2, DEFB119, RAB8B, USP34, PTBP1, PSMA2, STRN, PPP1R2, CDK12, GCC2, SOX11, MBNL1, NAMPT, CDKL2, STRN3, COMMD2, CADM2, KNOP1, MPHOSPH8, KLF6, LRTM2, CCDC152, GEMIN8, DPH6, CEP44,
DERL1, BAZ2B, TMOD3, EHF, NCAM2, SAR1A, TRAF3, TRPV3, ENAH, CREBZF, CPEB4, FBXO45, TRAPPC13, EPCIP, FLVCR1, FAM120A, ASAH1, APPBP2, KMT5B, CHD9, HYCC1, NOL8, ERAS, CAMKK1, LTN1,
CDADC1, HDGF, KNL1, ANGEL2, ARHGEF2, ZNF396, IGF2BP1, STAG2, SPRING1, IKZF2, ATXN7, SERTAD4, TMEM106B, PDS5B, EPB41L5, RNF141, TPR, SP3, SLU7, BRD10, SPCS2, SPART, PRMT2, MFNG, MAP4K4,
ZFP36L1, NAA15, NF1, MREG, NDST3, NETO1, RIT1, LYRM2, PIGX, TMEM236, LENG8, GPCPD1, JADE1, BEND4, CALM1, PTPN11, ADAM9, SMAD5, UBASH3B, TPD52, LINC03122, CCDC110, RC3H1, SFPQ, FOXN3,
PDSS2, AZIN1, GATAD1, CERS6, MRPL44, SAYSD1, DENR, XPO4, SESTD1, NR3C1, TOP1, USP47, RBL1, FCRL4, MCTS1, BTBD18, ZNF260, GLUD1, SMOC2, NEXMIF, PTP4A1, SHC4, PDCD6IP, SBSPON, EMP2,
DBX2, GSK3B, TRPM7, MRE11, TTC39C, C11orf58, LSM14A, ARL5A, PCBP2, ZYG11B, LYSMD3, VAMP4, DIRAS2, ATP10B, ARL1, HNRNPF, BDH2, PDCD4, PRRX1, CCNY, DCAF10, TP53INP1, ILRUN, SEPSECS, CARTPT,
SDHAF1, GSPT2, MRPL3, RALBP1, N4BP2L2, HNRNPA3, DYNC2LI1, PURB, SHISA3, MEF2A, HUWE1, CHAMP1, TFEC, PPM1K, NLGN1, UGDH, NANP, CALHM5, CEP41, B3GLCT, NME4, WTAP, STK17A, CHORDC1, IDO2,
INSIG2, RIMS2, RPGRIP1L, KPNA3, SPAG9, WNK3, SMAD2, ANKRD17, TMEM151B, CCSER2, BID, PRKCE, PDS5A, UBXN2B, ANKFY1, COPS2, HELZ, USP31, NOLC1, MAFK, ERLIN2, CSNK1D, THAP9, PLPPR5, PSME3,
ZC3H14, ABCA13, EIF2S1, ATP8A1, MPDZ, PHF14, MOB4, ZFHX4, PNO1, USP14, HSPE1-MOB4, DCLK1, SDC2, ZNF451, CCDC149, WIPI2, DNAJC6, HOOK3, TM9SF3, SREK1IP1, AGPAT5, ZBTB2, DNAJC3, SH3PXD2A, PPM1B,
RBM25, UBL3, KCNC1, NAP1L1, FOXO3, WAC, SNTB1, RBBP4, TSPAN2, MRTFB, CHFR, FGF7, ANK3, NOVA1, WNK1, PDIA3, PIGK, ATRN, VTI1A, SMAD4, RBBP9, ELOVL4, NFIB, YTHDF3, SSX2IP,
LRATD1, PTGS1, IGLON5, MOCS1, MAF, BCL11B, RAB22A, KLHL5, RRP1B, NHSL1, RIMKLB, TBC1D15, DAZL, TASOR, RBM47, LIN54, CIMIP6, OSBPL9, ZNF25, FAM133A, CRISPLD1, POLR3A, CUX1, WNT5A, HLF,
MBNL3, RAPGEF5, PAFAH1B2, RAD50, ZDHHC15, IRF1, PHIP, NFYB, SLC6A14, PTAR1, ATXN3, AKAP6, GPR61, TRAPPC10, NDFIP2, NEXN, AGL, CREBBP, TMOD2, CTNND2, ATP8B1, ZBTB44, DDHD1, DAZ3, DAZ2,
DAZ1, DAZ4, FUT4, DGKE, LMO3, ACVR1C, TRIM33, MLXIP, PI15, MYBL1, PEX3, MFSD8, RGS5, TMEM33, TMED5, DTWD2, PPP1R9A, SLC26A2, TMEM26, BCAP29, ZBTB18, NUBPL, GSE1, HSDL2, AGPS,
ANTXR2, SLITRK4, STAM2, SRSF1, MED13L, UBN2, ZNF529, CA5B, EPS15, ACAP2, EXOC5, KIAA0408, PAX6, CDK6, PPM1F, PARVA, MESD, SV2B, DNAJB14, HS3ST5, STRIP2, KCNJ13, EIF5, ZNF234, RBM24,
MAPK1, CREG2, KLHL3, APC, TMEM167A, RASSF6, SCARB2, METTL8, EPHA7, F2R, FZD4, ATP6V1C1, RP2, DTX3L, SLC30A7, ERI1, ASB7, AEBP2, OGT, ABL2, PALS1, ESRRG, OPA1, LPCAT2, PRUNE2,
SAMD9, PIK3R3, VPS36, GATC, MAP3K2, ANKH, SCAI, RAB2A, UBE2K, PLEKHA2, RPS6KA6, CELF4, PLEKHA1, MYO6, ATG7, ARL3, MRPL19, TGFA, C1orf21, PJA2, ZBTB41, LRRC8C, PPM1E, CHMP1B, TMEM242,
LEPROT, VAPB, NFAT5, COL5A2, MAP3K21, IRS1, PPP3R2, XRN1, OCLN, RAB3GAP1, STX17, ZCCHC24, SHANK2, ZDHHC3, RIF1, ZC3H12C, BRWD3, PHF21A, PRKACB, KPNA4, WDFY1, OSMR, NRAS, GPR155, CPPED1,
SHC3, MMAA, EPG5, FNIP1, HEATR1, ZMYM2, BCL2L11, DCAF8, MED13, SIAH3, GRIA2, FMNL3, EPB41L1, N4BP2L1, CREB1, PRKAA2, TMEM127, DUSP19, DCBLD2, ZBTB6, SOX9, LYRM7, CNR1, ZC3H6, PDGFD,
LPP, CLASP1, STEAP2, RPP30, AAK1, PANK1, TMEM167B, PCGF3, DYRK1A, CCDC117, BTBD9, USP37, LAMP2, GATAD2B, FRMPD4, DNAL1, ACER3, ZBTB8A, TIMP3, TNRC6C, TXLNG, SEC14L2, INA, ANKRD12, ESR1,
BMPR2, PAPOLG, USP46, RIMKLA, BPNT2, CREB3L2, PDE10A, TMED10, DGKB, EVI5, ZNF507, WSCD1, FKBP5, SOWAHC, RSBN1, GRIP2, GABRA4, MYLK3, HNRNPU, SP1, SEMA3D, SERPINB9, GLIPR1, TSHZ2, DEPDC1,
PDE5A, RASSF8, IL6ST, MRO, OSBPL6, MTCL3, SLC1A4, RBM33, SHE, FMN1, DENND5B, MIB1, KLHL15, LIN7C, ENTPD1, APBB2, FOXP1, RORA, JCAD, SNX13, ZNF566, SGCD, THSD4, TMF1, SF3B3,
EPM2AIP1, CUL5, WIPF1, SOCS4, TYW5
